exfoliation syndrome
Homo sapiens, DISEASES (Jensen lab), experiments channel; confidence from 1 to 5

A phacogenic glaucoma that is characterized by open-angle glaucoma related to deposition of extracellular fibrillar material in anterior segment structures, which blocks aqueous fluid outflow, raises intraocular pressure, and leads to eventual optic nerve atrophy and visual field loss. Exfoliation syndrome has symptom progressive decreased vision, especially peripheral vision. Exfoliation syndrome is caused by age-related deposition of fibrillar material in anterior segment structures.

Identifier: DOID:13641
Synonyms: exfoliation glaucoma; exfoliation syndromes; Exfoliative Syndrome; exfoliative syndromes; Glaucoma Capsulare; LOXL1-RELATED CONDITION
Parent terms: is a phacogenic glaucoma; is a syndrome; is a iris disease

Genes annotated directly (2):
- CACNA1A (calcium voltage-gated channel subunit alpha1 A): confidence 1, TIGA
- YJU2B (YJU2 splicing factor homolog B): confidence 1, TIGA

Genes annotated directly: confidence 2, TIGA (4):
- TBC1D21 (TBC1 domain family member 21)
- STOML1 (stomatin like 1)
- LOXL1 (lysyl oxidase like 1)
- PML (PML nuclear body scaffold)
